# maturity-onset diabetes of the young type 7

Organism: Homo sapiens
Source: Alliance of Genome Resources disease annotations
Evidence codes: IAGP association of genotype and phenotype

A maturity-onset diabetes of the young that has material basis in heterozygous mutation in the KLF11 gene on chromosome 2p25.

Associated genes (1):
- KLF11 (KLF transcription factor 11): implicated, IAGP

Identifier: DOID:0111106
Synonyms: MODY7
Parent terms: is a maturity-onset diabetes of the young
